# GO0001917 photoreceptor inner segment

Organism: Mus musculus
Source: miEAA, miRWalk GO mature

microRNAs (14):
- mmu-miR-301b-3p
- mmu-miR-503-5p
- mmu-miR-7b-5p
- mmu-miR-190a-5p
- mmu-miR-24-3p
- mmu-miR-708-5p
- mmu-miR-451a
- mmu-miR-9-5p
- mmu-miR-30e-5p
- mmu-miR-324-3p
- mmu-miR-149-5p
- mmu-miR-758-3p
- mmu-miR-297a-5p
- mmu-miR-136-5p
